# mitral valve regurgitation

Organism: Mus musculus
Source: Mouse Genome Informatics, Mammalian Phenotype annotations of single-gene genotypes

the backward reflux of blood through the mitral valve, due to insufficiency caused by disease, aging or congenital malformation

Genes whose perturbation gives this phenotype (6):
- Arsb (arylsulfatase B): Arsb<tm1Cptr>/Arsb<tm1Cptr> PMID:12904606
- Ctsl (cathepsin L): Ctsl<tm1Cptr>/Ctsl<tm1Cptr> PMID:11972068
- Pcnt (pericentrin (kendrin)): Pcnt<Gt(RRU388)Byg>/Pcnt<Gt(RRU388)Byg> PMID:25220058
- Idua (iduronidase, alpha-L): Idua<tm1Efn>/Idua<tm1Efn> PMID:15979918
- Fbn1 (fibrillin 1): Fbn1<tm1Hcd>/Fbn1<+> PMID:15546004
- Hey2 (hairy/enhancer-of-split related with YRPW motif 2): Hey2<tm1Kkb>/Hey2<tm1Kkb> PMID:15297376

Identifier: MP:0006045
Synonyms: bicuspid valve insufficiency; left atrioventricular valve insufficiency; left atrioventricular valve regurgitation; left AV valve insufficiency; left AV valve regurgitation; mitral regurgitation
Parent terms: is a atrioventricular valve regurgitation
